Organism: Homo sapiens
Source: CellMarker 2.0
Tissue: Airway
Condition: normal

Marker genes (7):
- CD3D (CD3 delta subunit of T-cell receptor complex): experiment (PMID 33765436)
- TRAC (T cell receptor alpha constant): experiment (PMID 33765436)
- TRBC1 (T cell receptor beta constant 1): experiment (PMID 33765436)
- TRBC2 (T cell receptor beta constant 2): experiment (PMID 33765436)
- TRDC (T cell receptor delta constant): experiment (PMID 33765436)
- TRGC1 (T cell receptor gamma constant 1): experiment (PMID 33765436)
- TRGC2 (T cell receptor gamma constant 2): experiment (PMID 33765436)

Cell type: T cell, Airway
Cell Ontology: CL:0000084
Papers: Longitudinal profiling of respiratory and systemic immune responses reveals myeloid cell-driven lung inflammation in severe COVID-19. Immunity 2021 (PMID 33765436)
